# TREPROSTINIL

Organism: Homo sapiens
Source: Harmonizome dataset DGIdb Drug Targets 2026
Set type: drug
Association: protein-drug associations by data aggregation and curation
Measurement: association by data aggregation

Genes (8):
- PTGIR (prostaglandin I2 receptor)
- P2RY12 (purinergic receptor P2Y12)
- PTGER3 (prostaglandin E receptor 3)
- PTGER1 (prostaglandin E receptor 1)
- PTGDR (prostaglandin D2 receptor)
- PTGER4 (prostaglandin E receptor 4)
- PTGER2 (prostaglandin E receptor 2)
- PPARG (peroxisome proliferator activated receptor gamma)

Link: https://dgidb.org/results?searchType=drug&searchTerms=TREPROSTINIL
